Disease: Treacher Collins syndrome 2
Species: Mus musculus
Database: Alliance of Genome Resources disease annotations
Description: A Treacher Collins syndrome that has material basis in heterozygous mutation in the POLR1D gene on chromosome 13q12.
Identifier: DOID:0080790
Synonyms: POLR1D-RELATED CONDITION; TCS2
Parent terms: is a autosomal recessive disease; is a Treacher Collins syndrome
Evidence codes: IEA electronic annotation

Associated genes (2):
- Polr1c (polymerase (RNA) I polypeptide C): implicated via orthology, IEA based on RPC40 (Sce)
- Polr1d (polymerase (RNA) I polypeptide D): implicated via orthology, IEA based on POLR1D (Hsa), Polr1D (Dme), RPC19 (Sce)
